GO term: 5-amino-6-(5-phosphoribosylamino)uracil reductase activity
Species: Aspergillus nidulans FGSC A4
Database: Gene Ontology annotations
Description: Catalysis of the reaction: 5-amino-6-(5-phosphoribitylamino)uracil + NADP+ = 5-amino-6-(5-phosphoribosylamino)uracil + H+ + NADPH.
Identifier: GO:0008703
Synonyms: 5-amino-6-(5'-phosphoribosylamino)uracil reductase activity
Parent terms: is a oxidoreductase activity, acting on the CH-OH group of donors, NAD or NADP as acceptor
Aspect: molecular function
Evidence codes: IEA electronic annotation

Genes annotated directly (2):
- ANIA_03197 (dihydrofolate reductase family protein): enables, IEA
- ANIA_06979 (RibD family protein): enables, IEA
